spliceosomal assembly
Homo sapiens, Harmonizome dataset Biocarta Pathways

Link: http://cgap.nci.nih.gov/Pathways/BioCarta/h_smPathway
Set type: pathway
Association: protein-pathway associations from curated pathways
Measurement: association by literature curation

Genes (8):
SNRNP70, SNRPA, SNRPA1, SNRPB2, SNRPC, SRSF2, U2AF1, U2AF2
